MP_DECREASED_CARDIAC_MUSCLE_CONTRACTILITY
Mus musculus, MSigDB 2026.2.Mm, Mammalian Phenotype Ontology

inability or reduced ability of the heart muscle to shorten or to develop increased tension, often measured by dP/dT max, fractional shortening (FS), velocity of circumferential fiber shortening (Vcfc), peak of aortic outflow velocity (PAV), and ventricular ejection fraction volume

Exact source: MP:0005140

Members (228):
3425401B19Rik, A1cf, Aars1, Abcb11, Abcc9, Abi3bp, Ace2, Acot12, Adamtsl2, Adcy6, Adipoq, Adm, Adra1b, Aifm1, Akap13, Aldh2, Alpk3, Ank2, Apln, Aplnr, Arsb, Asxl3, Ate1, Atp1a1, Atp1a2,
Atp2a2, Atp2b1, Atpaf1, Bag5, Bcar1, Bcl2l13, Cacna1c, Cacna2d1, Cap2, Casq2, Cav1, Cav3, Cdc42, Cdk5rap1, Cert1, Chd4, Cirbil, Ckm, Clec9a, Clu, Cmtm3, Cmya5, Cnot3, Col1a1, Corin,
Cox7a1, Creg1, Crem, Cryab, Csrp3, Ctnna3, Ctsl, D830005E20Rik, Ddr2, Des, Dmd, Dnm1l, Dsc2, Dsg2, Dusp14, Ecsit, Efna1, Egfr, Emd, Ep300, Ergic2, Ergic3, Erp44, Fam120b, Fbxo10,
Fbxw5, Fgf2, Fhod3, Fkbp1a, Galnt1, Gas2l3, Gipc1, Gja1, Gjc1, Glrx3, Gpld1, Grem2, Grk2, Gt(ROSA)26Sor, Hadha, Hand2, Hbegf, Hcn4, Hey2, Hilpda, Hopx, Hprt1, Hrc, Hspb8, Idua,
Ier3, Il18, Il6, Irx4, Itgb3, Ivns1abp, Kansl1, Kcng2, Klf15, Klk1, Kras, Lama4, Lamp2, Ldb3, Lemd2, Lep, Lepr, Lims2, Lmna, Lmod2, Lmod3, Lrrc10, Lrrc25, Lztr1, Map3k1,
Mapk1, Mapk14, Mapk8, Mb, Med30, Mef2c, Micu2, Mir208a, Mir22, Mlip, Mmp9, Mrgprd, Mrps12, Mybpc3, Myh10, Myh6, Myl2, Mylk3, Myoz2, Myzap, Ncam2, Ndrg4, Ndufs6, Nedd4l, Nek6,
Nexn, Ngf, Nkx2-5, Nol3, Nos1, Nos1ap, Nos3, Nrg1, Nxn, Pax3, Pdlim3, Perm1, Pex1, Pkn1, Plat, Platr4, Plce1, Plin5, Pnpla2, Ppargc1a, Ppp1r13l, Ppp3r1, Prkag2, Ptpn11, Raf1,
Rangrf, Rbm20, Rbm39, Rbpj, Rbpms, Rreb1, Rxra, Ryr2, S100a1, Scn5a, Sectm1a, Sgcd, Sh3tc1, Shc1, Slc4a1, Slc6a4, Slc6a6, Smad7, Smarcd3, Sod1, Sod2, Speg, Spp1, Srl, Srsf5,
Strip2, Sulf1, Synm, Tbc1d25, Tbx20, Tecrl, Thbs4, Thra, Timp3, Tmem70, Tmprss2, Tnf, Tnni3k, Tnnt2, Tns3, Tph1, Trpm2, Ttn, Txnip, Uvrag, Vav3, Vcl, Vegfa, Wars1, Xiap,
Xirp1, Zfp280d, Zfpm2
